GO term: muscle thin filament assembly
Species: Caenorhabditis elegans
Database: Gene Ontology annotations
Description: The aggregation, arrangement and bonding together of proteins to form the actin-based thin filaments of myofibrils in striated muscle.
Identifier: GO:0071689
Parent terms: is a actin filament organization; part of myofibril assembly
Aspect: biological process
Evidence codes: IGI genetic interaction; IMP mutant phenotype

Genes annotated directly (5):
- unc-94 (Tropomodulin): involved in, IGI with pfn-2, pfn-3 (occurs in body wall muscle cell) PMID:18984629; IGI with pfn-3 (occurs in body wall muscle cell) PMID:18984629; IGI with unc-60 (occurs in body wall muscle cell) PMID:18984629; IGI with unc-78 (occurs in body wall muscle cell) PMID:18984629; 1 more
- pfn-3 (Profilin-3): involved in, IGI with pfn-2, unc-94 (occurs in body wall muscle cell) PMID:18984629; IGI with unc-94 (occurs in body wall muscle cell) PMID:18984629
- F53E2.2 (Actin-depolymerizing factor 1): involved in, IGI with unc-94 PMID:18984629; IMP (occurs in body wall muscle cell) PMID:18984629
- pfn-2 (Profilin-2): involved in, IGI with pfn-3, unc-94 (occurs in body wall muscle cell) PMID:18984629
- unc-78 (Actin-interacting protein 1): involved in, IGI with unc-94 (occurs in body wall muscle cell) PMID:18984629; IMP (occurs in body wall muscle cell) PMID:18984629
